GGAUUUC
Homo sapiens, miEAA, miRBase Seed family mature

microRNAs (2):
hsa-miR-3167, hsa-miR-876-5p
